Organism: Homo sapiens
Source: Enrichr library Orphanet Augmented 2021
Set type: genes associated with a disease
Resource: http://www.orphadata.org/

Genes (101):
- TWF1 (twinfilin actin binding protein 1)
- MGAT2 (alpha-1,6-mannosyl-glycoprotein 2-beta-N-acetylglucosaminyltransferase)
- IQGAP1 (IQ motif containing GTPase activating protein 1)
- NUDCD1 (NudC domain containing 1)
- GALNT1 (polypeptide N-acetylgalactosaminyltransferase 1)
- COPB2 (coat protein complex I subunit beta 2)
- RAB10 (RAB10, member RAS oncogene family)
- SSR3 (signal sequence receptor subunit 3)
- NEDD1 (NEDD1 gamma-tubulin ring complex targeting factor)
- SNX6 (sorting nexin 6)
- TMEM87B (transmembrane protein 87B)
- C5orf15 (chromosome 5 open reading frame 15)
- TPM4 (tropomyosin 4)
- CAPZA1 (capping actin protein of muscle Z-line subunit alpha 1)
- TUBA1C (tubulin alpha 1c)
- LYPLA1 (lysophospholipase 1)
- NIBAN2 (niban apoptosis regulator 2)
- TNPO1 (transportin 1)
- ARFIP1 (ARF interacting protein 1)
- TMED2 (transmembrane p24 trafficking protein 2)
- TXNDC9 (thioredoxin domain containing 9)
- FAM91A1 (family with sequence similarity 91 member A1)
- GDI2 (GDP dissociation inhibitor 2)
- SEMA3C (semaphorin 3C)
- ADSS2 (adenylosuccinate synthase 2)
- BZW1 (basic leucine zipper and W2 domains 1)
- RECQL (RecQ like helicase)
- TWSG1 (twisted gastrulation BMP signaling modulator 1)
- TMED7 (transmembrane p24 trafficking protein 7)
- CANX (calnexin)
- ECT2 (epithelial cell transforming 2)
- SLC25A24 (solute carrier family 25 member 24)
- RARS1 (arginyl-tRNA synthetase 1)
- PDCD6IP (programmed cell death 6 interacting protein)
- COPB1 (coat protein complex I subunit beta 1)
- PRKCI (protein kinase C iota)
- S100A11 (S100 calcium binding protein A11)
- MYL12B (myosin light chain 12B)
- MCU (mitochondrial calcium uniporter)
- PTBP3 (polypyrimidine tract binding protein 3)
- CSDE1 (cold shock domain containing E1)
- GLB1 (galactosidase beta 1)
- NRAS (NRAS proto-oncogene, GTPase)
- PRRC1 (proline rich coiled-coil 1)
- YME1L1 (YME1 like 1 ATPase)
- SMIM15 (small integral membrane protein 15)
- GAS2L3 (growth arrest specific 2 like 3)
- VANGL1 (VANGL planar cell polarity protein 1)
- GALNT7 (polypeptide N-acetylgalactosaminyltransferase 7)
- NAA50 (N-alpha-acetyltransferase 50, NatE catalytic subunit)
- ADAM9 (ADAM metallopeptidase domain 9)
- AP3B1 (adaptor related protein complex 3 subunit beta 1)
- TRAM1 (translocation associated membrane protein 1)
- FUCA2 (alpha-L-fucosidase 2)
- ACBD3 (acyl-CoA binding domain containing 3)
- KCTD9 (potassium channel tetramerization domain containing 9)
- SPTLC1 (serine palmitoyltransferase long chain base subunit 1)
- SMURF2 (SMAD specific E3 ubiquitin protein ligase 2)
- ENTPD7 (ectonucleoside triphosphate diphosphohydrolase 7)
- UGDH (UDP-glucose 6-dehydrogenase)
- RYK (receptor like tyrosine kinase)
- ZMYM1 (zinc finger MYM-type containing 1)
- EFL1 (elongation factor like GTPase 1)
- TM9SF2 (transmembrane 9 superfamily member 2)
- CLINT1 (clathrin interactor 1)
- STT3B (STT3 oligosaccharyltransferase complex catalytic subunit B)
- PGM2 (phosphoglucomutase 2)
- FNDC3B (fibronectin type III domain containing 3B)
- C1GALT1C1 (C1GALT1 specific chaperone 1)
- TMX1 (thioredoxin related transmembrane protein 1)
- ANXA2 (annexin A2)
- PRELID3B (PRELI domain containing 3B)
- SLC30A6 (solute carrier family 30 member 6)
- CHMP2B (charged multivesicular body protein 2B)
- TMOD3 (tropomodulin 3)
- SLC30A5 (solute carrier family 30 member 5)
- ACTL6A (actin like 6A)
- ITGB1 (integrin subunit beta 1)
- ARF4 (ARF GTPase 4)
- HEXB (hexosaminidase subunit beta)
- XRN2 (5'-3' exoribonuclease 2)
- ANXA5 (annexin A5)
- ARCN1 (archain 1 coat protein complex I subunit delta)
- ZMPSTE24 (zinc metallopeptidase STE24)
- MYOF (myoferlin)
- KDELR2 (KDEL endoplasmic reticulum protein retention receptor 2)
- PDIA6 (protein disulfide isomerase family A member 6)
- TXNRD1 (thioredoxin reductase 1)
- YIPF5 (Yip1 domain family member 5)
- MCMBP (minichromosome maintenance complex binding protein)
- GNS (glucosamine (N-acetyl)-6-sulfatase)
- ZDHHC20 (zDHHC palmitoyltransferase 20)
- DCPH1 (damage control phosphatase 1)
- DESI2 (desumoylating isopeptidase 2)
- OSTC (oligosaccharyltransferase complex non-catalytic subunit)
- SCYL2 (SCY1 like pseudokinase 2)
- REEP3 (receptor accessory protein 3)
- TM9SF3 (transmembrane 9 superfamily member 3)
- CALU (calumenin)
- S100A10 (S100 calcium binding protein A10)
- SLC71A2 (solute carrier family 71 member 2)

Set: Progeroid syndrome, Petty type ORPHA:2963
